Organism: Candidozyma auris
Source: Gene Ontology annotations
Aspect: molecular function
Evidence codes: IEA electronic annotation

Genes annotated directly (1):
- CJI97_001101: enables, IEA

GO term: uroporphyrinogen decarboxylase activity
Catalysis of the reaction: uroporphyrinogen-III = coproporphyrinogen + 4 CO2.
Identifier: GO:0004853
Parent terms: is a carboxy-lyase activity
